GO term: histone H2B C-terminal K residue ubiquitin ligase activity
Species: Gallus gallus
Database: Gene Ontology annotations
Description: Catalysis of the transfer of a ubiquitin molecule to a histone 2B at the conserved C-terminal lysine (K) residue. The last K residue is at position 119 in fission yeast, 123 in budding yeast, and 120 in mammals.
Identifier: GO:0140850
Synonyms: histone H2B conserved C-terminal lysine ubiquitin ligase activity; histone H2B-K120 ubiquitin ligase activity; histone H2BK120 ubiquitin ligase activity; histone ubiquitin ligase activity (H2B-K120 specific)
Parent terms: is a histone H2B ubiquitin ligase activity
Aspect: molecular function
Evidence codes: IEA electronic annotation

Genes annotated directly (1):
- RNF20 (ring finger protein 20): enables, IEA
